embryonic cell morphology variant
Caenorhabditis elegans, WormBase phenotype annotations

Animals exhibit variations in the appearance of embryonic cells compared to control.

Identifier: WBPhenotype:0000770
Parent terms: is a cell type morphology variant
Child terms with annotated genes: centrosome attachment defective early emb (5); nuclear appearance number defective early emb (168)

Genes whose perturbation gives this phenotype (6):
- hmr-1 (Cadherin-related hmr-1): (RNAi) WBPaper00036330
- hum-7 (Unconventional myosin-IXa-like): (allele) WBPaper00055566; (RNAi) WBPaper00055566
- ify-1 (Securin-like protein): (RNAi) WBPaper00005604
- ints-6 (VWFA domain-containing protein): (RNAi) WBPaper00028418
- rsf-1 (Ras association domain-containing protein 1 homolog): (allele) WB:WBVar00296727
- Y52B11A.11 (DE-cadherin-like Ig-like domain-containing protein): (RNAi) WBPaper00036330

Further genes annotated to more specific terms (169):
sqv-5, csg-2, klp-18, pri-2, cnep-1, sqv-2, ndc-80, cyb-2.1, npp-7, cdc-25.1, ccf-1, aos-1, eftu-2, lpin-1, pcn-1, rfc-4, air-2, npp-10, ran-1, npp-9, npp-1, rab-11.1, csg-8, lis-1, zyg-8,
mig-22, klp-15, npp-20, M03D4.4, rpa-1, puf-6, attf-2, sun-1, ostd-1, smc-4, mei-1, snr-6, tac-1, mel-28, dhc-1, npp-2, pold-1, sas-5, tbg-1, ruvb-2, mix-1, cyb-3, C17G10.13, mcm-4, puf-7,
his-68, dad-1, cmd-1, csg-6, npp-13, puf-3, emb-27, mcm-3, cyk-1, fbxa-6, sart-3, F56C11.5, cdc-5L, icp-1, nepr-1, rsa-1, taf-5, klp-16, csg-1, K07C11.11, 21ur-12960, K06A5.2, syf-1, nud-1, lin-5,
cTel54X.2, npp-11, rga-3, gpr-2, knl-2, npp-19, npp-8, npp-6, dli-1, csg-7, baf-1, ZK688.9, aspm-1, mei-2, puf-5, mtr-4, zyg-12, cyb-1, mcm-6, cul-2, nxt-1, syx-4, T10B5.3, hmg-3, npp-3,
gfat-2, cdc-14, npr-30, ima-2, sep-1, cyk-4, mcm-7, him-10, pri-1, atad-3, lmn-1, gna-2, top-2, sur-6, cye-1, adsl-1, ptr-2, rack-1, cyp-31A2, npl-4.1, fars-1, spt-16, pygl-1, cdc-48.2, csg-4,
dmo-6, pole-1, dyrb-1, bub-1, cyb-2.2, such-1, cpsf-2, sds-22, rab-5, F33D11.10, cpg-1, knl-3, cdc-48.1, lem-2, spd-5, mbk-2, wdr-20, sqv-6, cin-4, cpg-2, ZK1127.5, gpr-1, cyk-3, memi-3, rnr-1,
rps-7, mesp-1, lig-1, rpl-19, npp-4, plk-1, hcp-4, cpsf-4, ran-3, zyg-11, npl-4.2, vrk-1, dut-1, zen-4, capg-1, mcm-5, air-1, ribo-1, bir-1
